microRNA set: Eumetazoa
Species: Mus musculus
Database: miEAA, MirGeneDB node family precursor

microRNAs (8):
- mmu-mir-100
- mmu-mir-10a
- mmu-mir-10b
- mmu-mir-125a
- mmu-mir-125b-1
- mmu-mir-125b-2
- mmu-mir-99a
- mmu-mir-99b
